ZBTB3 (zinc finger and BTB domain containing 3)
Homo sapiens, ChEA3 tissue library, colon

Content: genes co-expressed with the factor in samples of this tissue

Co-expressed genes (300):
SPRYD4 MMACHC PPIL6 MPLKIP EFCAB11 RP11-286N22.8 HYKK PCBD2 DFFB CRYZL1 C17orf75 C12orf43 ZSWIM1 TMEM138 STOML1 SDCCAG8 NDUFV3 ALG14 AK9 ZNF321P BNIPL STPG1 NSRP1 ALG9 ZNF396
MORN1 ATG10 SLC38A6 SDHAF4 ALG11 TSLIG1 IMMP1L SGK3 HAUS3 PTGES3L ZSCAN5A LRTOMT METTL2B LLPH ZDHHC24 HINFP SLC25A53 DTD2 SAR1B ASCC1 SFXN5 AP5S1 FBXL18 PRKN CHST12
PIGP MITD1 SMYD4 TSPAN31 RP11-849H4.2 ZBTB25 ARL17B PAAF1 TAMM41 LINS1 SLC35E2A HERC2P4 SLC27A5 COG8 TUBGCP5 TCEANC2 DNAJC24 LIPT1 CDH8 CMC2 ZNG1C CYB5R4 AC009237.8 ALDH6A1 METTL2A
MTFMT UTS2B CDKAL1 CCDC90B RBM48 NUP42 CINP PSMG4 ELP4 CRYBB2P1 FSAF1 COA8 TTPA ELF2 C12orf76 RPS27L PEDS1 SUGT1 ZNF786 CYB561A3 CDKL1 PROSER3 ZNF669 FAM221A MRPS17
HAUS2 BORCS8 HACE1 ZFP64 ZNF785 PIGL RAD51C ELOC POMK PRR19 CATSPERG SSBP2 TMEM266 TBC1D31 FHIT MANSC1 ZNF250 DR1 PSTK TMEM134 MTRFR AP1M1 ST7L POLR2J3 INO80C
MPV17 TTC33 MEIOC COPS5 LY6G5C ZNG1F SPEF2 CIDECP1 GTF2H5 NME6 IAH1 ECD COPS7B PIGB IQCK TRMT10B ZNF226 BET1 TBCK ZNF557 IFT22 PANO1 WDFY2 CSTPP1 CMSS1
DET1 ZNF7 GTF2E1 IFT20 TTC5 ARL11 TMEM191C SYAP1 TMLHE TRMT2B TAF8 TANGO2 MTHFD2L MR1 METTL15 EMC4 FAM177A1 IRAK1BP1 GATB ZNF687 CCR4 CCDC159 SMIM19 CDADC1 TTLL5
CNKSR3 RD3 MRPL48 TSPAN10 ADGRF3 UBOX5 RBM7 RP11-111M22.2 QTMAN ATPAF2 ZNF658 USP8 RNFT2 ZNF345 RAD51B PCDHB11 NAALADL2 NUPR1 NDUFAF6 ABCB9 DNAI4 SCAI ZNF576 ZBED5 ZP3
CHEK2 CCNB3P1 AC074019.2 INPP5B MINDY4 NGLY1 EFHC1 MTERF1 PCTP C5orf63 DDX25 NMT2 MTHFD2P1 GPATCH2L UTP11 RP11-475E11.9 MRPS11 E2F3P2 MBD5 SLC44A3-AS1 PTCD1 ABCC11 CHCHD5 GEMIN6 C1orf74
ARID4B NVL FLAD1 PNPLA4 RPL23AP82 OTUB1 VWA5B1 GANC APBA3 TSLIG3C RP1-296G17.3 ATP6V0D2 EXOSC3 AC110926.4 MDS2 VCF2 NMUR1 SCLY YAF2 AC005176.2 IZUMO2 NCMAP MRPL46 NR2C1 BOLA3
ANKMY1 ZNF850 SLC12A8 METTL22 SPACA9 ANAPC15 ZNF726 ZNF771 STX8 ETFB ZNF814 INIP ZNF555 RP4-701O16.5 LRRTM4 RP11-820K3.3 RNF222 PIN1 METTL14 INTS4 RP11-270M14.1 PEX16 CSF2RA LRRC57 ZNHIT6
ATP1A4 RDH13 ZMYM6 TMEM143 NDUFA3 DYNLT2 CTC-487M23.8 HNRNPA1P40 COMMD10 ABCC10 DRC8 MTARC1 PHC3 RBM23 ZNF346 GTF2IP11 RETREG3 GOSR1 H4C15 HSPBAP1 MRPS17P1 ZNF341 CD160 SCNM1 RBKS
